GO term: cellular response to osmotic stress
Species: Pseudomonas aeruginosa PAO1
Database: Gene Ontology annotations
Description: Any process that results in a change in state or activity of a cell (in terms of movement, secretion, enzyme production, gene expression, etc.) as a result of a stimulus indicating an increase or decrease in the concentration of solutes outside the organism or cell.
Identifier: GO:0071470
Synonyms: cellular osmotic response; cellular osmotic stress response
Parent terms: is a response to osmotic stress; is a cellular response to chemical stress; is a cellular response to abiotic stimulus
Child terms with annotated genes: osmosensory signaling pathway (3); cellular response to salt stress (6); cellular hyperosmotic response (7)
Aspect: biological process
Evidence codes: IBA biological aspect of ancestor; IEA electronic annotation; IMP mutant phenotype

Genes annotated directly (2):
- PA0011 (lipid A biosynthesis lauroyl acyltransferase): involved in, IMP PMID:22146126
- PA3468 (hypothetical protein): involved in, IEA; IBA

Further genes annotated to more specific terms (10):
- bphP (phytochrome BphP)
- PA1396 (two-component sensor)
- PA3888 (ABC transporter permease)
- PA3889 (ABC transporter)
- PA3890 (ABC transporter permease)
- PA3891 (ABC transporter ATP-binding protein)
- PA3933 (choline transporter)
- PA5291 (choline transporter)
- PA5530 (MFS dicarboxylate transporter)
- treA (trehalase)
